Factor: CBFA2T2 (CBFA2/RUNX1 partner transcriptional co-repressor 2)
Species: Homo sapiens
Database: ChIP-Atlas target genes
Method: ChIP-seq peaks within 1 kb of the transcription start site, averaged over public experiments; at most 1,000 genes are listed

Genes ranked by mean peak score (1000):
WASHC2C, WASHC2A, HEXA, GET4, KAT5, LAMP1, AP5Z1, DVL2, VPS33A, PLD3, C19orf47, MCOLN1, KLHL12, MOB1B, MTHFR, CLCN6, BLOC1S1, C21orf58, UBE2Q1, FNDC3A, MAN2A2, RNASEK, RAD9A, BAX, RPUSD4,
SIRAL1, MARCHF2, OSGEP, APEX1, CDK4, NEURL2, CTSA, SGO1, TNPO2, IL1R1, GYPB, SNRPA, ACTMAP, BNIP3L, UBE2B, CDKL3, ATP6V1G1, VPS26A, BTNL10P, ZNF292, ILF3, MARCHF8, CLN3, ATP6V0B, GYPE,
ATP6V1H, ATP6V0D1, KIAA1586, NFE2, RBM15, RMND1, DCPH1, SLFN14, GNB2, CEP162, CASS4, SLC36A1, TCP11L2, RIPOR3, TRMO, COMMD9, TADA1, SUPV3L1, RUNX1T1, POLM, HDAC6, SLC33A1, ZSCAN31, TBC1D30, GNS,
RIMOC1, TRAPPC2L, GALNS, FKBP8, TOM1L2, DRC3, RSPRY1, PSME3IP1, SLC25A32, DCAF13, OR52A1, VILL, MORC2, RRAGC, DNAJB2, NUP188, DOLK, ST6GAL1, COMMD4, GBA1, SUMF1, TMEM116, ERP29, ZNF451, QTRT1,
PICALM, MED28, PRR5, RAB5A, EFHB, CCNT1, TRIM6-TRIM34, TRIM6, GYPA, SLC38A7, S100Z, DNAJC16, RAB3GAP2, MFSD1, IL33R, MRPL27, EME1, GP1BB, HMBS, TMCC1, LYL1, CLCN7, WWP2, DHPS, SPNS1,
AFF4, SPECC1, SLC35A5, ATG3, ZBTB40, NAGPA, EMC2, SDE2, HAGH, FAHD1, HNRNPH2, BLVRB, TMBIM1, YJU2, STX4, PPOX, SAMD4A, SAE1, CHCHD2, HOXC13, UROD, SACK1A, HOXB7, PTMS, THRAP3,
CPQ, ERMAP, EHBP1L1, PTBP1, FAM117A, RC3H2, UVRAG, PIP4P1, HMX3, WASHC5, NSMCE2, TAL1, FAM13A, HERC1, VPS11, LAMTOR1, AGTRAP, COX7A2L, WDR62, THAP8, UBE4B, NUDCD3, CHMP4A, SLC25A37, RFX1,
COMMD8, GPHRA, TFR2, KIAA0513, HEMGN, LNPK, TMEM87B, RHBDD1, LIN52, ALDH6A1, PI16, CUTA, TMEM9, GPRASP3, TEN1, ACOX1, DMTN, AMDHD2, ZC3H11A, ANKRD12, USP9X, GUK1, TMCC2, CCAR1, RHCE,
YWHAH-AS1, CD33, TPP1, ARFGEF2, SPPL3, MRPS2, PIERCE1, ZNF512, SOCS5, DENND6A, ZFYVE26, SIRT1, PITHD1, TRUB2, COQ4, USP32, SPOCD1, NAPA, DCTN4, RETREG2, CNPPD1, NPTN, ATP6V1C1, PRXL2B, C3orf86P,
STMN1, ANK1, UBASH3A, CA1, SLC5A11, AP1M1, SPINK4, SUV39H1, ALG1, SLC35B2, FUT1, UBAP2L, LTAP1, HPS5, GTF2H1, RRAGB, CD59, UBN1, KMT5A, GLYR1, WRN, PLSCR2, CDK7, HNRNPD, NEU1,
SHPK, CTNS, MST1, GPHRB, CMIP, SGTA, FAM178B, ZNF324, SUB1, ISG20, ZNF507, TBX19, HSPBAP1, DEPDC1, HACL2, TSC2, NTHL1, ATG4D, TMEM258, FEN1, TAF6L, USP6NL, KDM4C, ZNF789, DHDDS,
BROX, AIDA, WDR75, RHOT1, RFT1, NOS3, SERF2, VPS50, HEPACAM2, HNRNPA3, DHX9, TDG, SLC45A4, USP28, ABCC5, NPAT, ATM, PKHD1L1, DDIT4, RAB3IL1, SREK1, CUL5, SPMIP8, FDX2, EPC1,
TSR3, GNPTG, UQCRC2, AQP8, CAPN10, TMCC3, MYO18A, AMPD3, TOP3A, SMCR8, GCK, MRGPRE, CS, GTPBP6, FBL, GRN, NTMT1, KEL, FOXO3, SBNO1, CHPT1, SAP130, EPB42, ZNF280A, CBFA2T3,
ZC3H18, TEX2, GP6, ACBD4, TOM1, SLC39A3, RITA1, DDX54, ASIC4, WBP2, POLR3B, GSTO1, EXPH5, CAB39, SLC35F6, THAP5, DNAJB9, HK1, CHAF1A, FMR1, CRKL, ABCB6, LYZL6, RBIS, MYO1C,
PIP4K2C, CCRL2, PKM, TMEM71, RABEP2, PHF20L1, OR2AT4, ETV1, CREBRF, ZNF367, DFFA, ALDH1A2, PCIF1, COLEC11, KRTCAP3, SPN, TIMM10, KYAT1, TMPPE, GLB1, HAPSTR1, CMAS, PCGF5, EDEM2, MS4A6A,
TIMM13, KLF1, CSTB, UBAP2, DAAM1, CYP20A1, BLCAP, ZNF436, SLC14A1, ANKDD1B, GABARAP, MAP1LC3B2, TOGARAM1, KLHL28, CAT, GTF2A1, ORAI1, CCDC50, ZNF84, FABP6, FCER2, ETV5, HDHD2, SYNRG, SLC26A2,
ALKBH7, LOC102725023, KIR2DS2, KIR2DL3, KIR2DL2, KIR2DL1, TLE2, ACP5, ELOVL1, KRT8, WNK4, SCAMP3, TMC6, ABCB8, TMEM248, PRPSAP1, CDK20, KIR3DL2, SPMIP6, SPDYC, MED13, AIRIM, EFTUD2, DNAAF19, IBA57,
SUPT16H, SLC25A13, FAF1, OBSL1, INHA, PTPDC1, AXL, RHD, ATP6V0E1, SSR3, FNIP1, HTRA2, EZR, FDXR, RGL1, ARPC5, NUTM2E, ENKUR, TTLL11, GRAP2, SLC25A6, PLBD2, ARMCX6, FHL2, DOK3,
SLC18B1, C7orf25, SLC60A2, TRAPPC3, MAP7D1, RELB, FAM174C, EPS15, OGDHL, ABCF3, HEPH, SLC38A8, PET117, KAT14, DYRK1B, G6PC3, CCNYL1, SFRP5, NOL8, HLTF, CENPP, PRPF3, TXNDC2, TRIM16L, H2AZ2,
EIF4G1, CEP68, PMVK, TRIP6, RAVER1, LSM11, ARCN1, CENPN, EIF5A2, TCAF2, SLC2A11, STK4, ICAM2, PRKCSH, ODAD3, LRRC63, SNIP1, VPS26C, FTH1, BTG2, TCFL5, RILP, ITGA2B, TNFAIP3, KMT2A,
RHAG, MIGA2, KLHDC8B, ATP5IF1, UBXN8, SNAP29, PI4KA, ZNF510, EIF4B, GDF2, ZMYM6, RPL13A, VPS8, DNAJC13, ANPEP, ATOSA, EIF4E, CPXM1, MRPS18C, HELQ, DHRS12, PEPD, FAM162B, ALDH3B1, XKR9,
LACTB2, NCOA4, KIRREL2, HNF4A, C19orf25, SKAP2, ASXL1, GMNN, CACUL1, CC2D1B, ADNP2, MICOS13, HSD11B1L, EIF1B, PALB2, SCO2, MAFG, RBM19, USP15, PDCD6IP, MBNL1, LEFTY2, HEATR1, COPS7A, FLCN,
SEC11C, SC5D, MAX, GLMP, IGF1, WDR81, RIMBP3C, RIMBP3B, MYBPHL, NFE2L2, MCM7, DUXB, AP4M1, FKBP5, ATF4, ABCA7, FXYD3, PRORP, PPP2R3C, OSBPL8, TBC1D17, AKT1S1, MAST4, ORC4, MBD5,
DYRK1A, SPAG9, F11R, VGF, UBXN1, CRYAB, AIG1, RHNO1, FOXM1, CNKSR3, LAMTOR4, MEX3A, LMNA, SERPINB6, HNMT, LATS2, ZNF202, PRDX6, HJURP, CALR, ANKHD1-EIF4EBP3, ANKHD1, ADAM10, CCDC32, ATP2C1,
CD2BP2, AQP10, MAP4K1, EIF3K, MLX, ACAP2, RAD23A, ZC3H4, GAB3, GPR83, IP6K1, CPOX, TTC39A, SLC37A3, SPG21, HINFP, DOHH, CD164, PRRC2C, RUSF1, MICU1, ZNF385A, PIK3R1, SPTA1, GSE1,
CORO7-PAM16, CORO7, ZZZ3, DUSP1, AMMECR1L, GET3, DIS3L, RNF220, ELP3, U2SURP, GATB, LBR, TRAPPC8, TIMM8A, IRF9, RLF, HDAC4, CTNNA2, RNMT, MIMS1, NNMT, RELL1, ATP6V1E1, PTGS1, HYI,
KHDRBS1, SGIP1, NRL, MYL12A, ITM2A, FNBP1L, RUMY3, DEPDC7, RCCD1, CEP85L, TIGAR, PLAAT5, TRAPPC6A, BLOC1S3, TNFRSF19, NCOA7, AGO1, HHEX, PHKG2, C2orf66, RUMY1, EIF3B, PHF3, RCAN1, PABPN1,
CLIC2, CXXC5, KRT77, GIGYF1, SNRNP48, MEF2C, HCFC2, GLT8D2, TOPORS, TZMP1, SLC30A1, LATS1, ANP32B, USP3, TNFRSF1B, SOCS2, SPATA2, TNNT2, THNSL1, SPI1, APOC1, IQSEC3, NFX1, LPIN2, HDGFL2,
TXLNG, CTCFL, ADARB1, MRM1, ART4, UTP20, UBA5, ATP6V0A1, LUC7L2, FMC1-LUC7L2, FMC1, GALT, TRIM11, PKN2, MAPK3, KIR3DL3, KIR2DS5, KIR2DS3, ZNF318, PHLDB1, FASTKD1, THAP6, MORC3, NRBF2, ATG16L2,
PPP2R2A, MS4A3, CCDC9, RAB21, PCCB, STX6, DYM, APC, SPTB, MRPL36, SLC25A38, PPT1, FLAD1, FBH1, UTP18, MBTD1, STXBP6, DMBX1, FOXO4, PHC3, DHRS9, AHSP, FOLR3, CHIC1, SCAPER,
DGKD, RPL19, KCNRG, GIT2, ST18, RHEBL1, NET1, RAB18, ARL2, ADAMTS3, STAU2, RBBP6, CARM1, ZNF322, SLC26A8, PRMT3, PHF20, MBD6, OTUD3, ZNF165, PSCA, HPN, CIPC, SLC30A6, LZTFL1,
NDUFAF5, ESF1, NUMBL, MYDGF, STOML1, MAP7, TMEM64, UBE2L3, PCOTH, MIPEP, COA7, PIK3C2A, UVSSA, SF3B1, EXOC1, AATF, EOLA1, PIP5K1A, CIMAP1B, HBP1, DDX3X, TEX10, C8orf74, EXOC3L1, PTCH1,
MTCH1, KHSRP, CCDC92, IQGAP2, SLC25A46, MEIG1, H4C8, YBX1, AKAP11, SLC31A2, LONP1, CATSPERD, VAC14, THG1L, NAA40, DDT, TMEM131, RUSC1, MTM1, FBXL2, IL40, SLC16A13, SLC25A26, MIEN1, RFESD,
CPSF4L, GOLGA4, ATP1B2, ACAD9, MAPK1, FUCA1, ARL4D, CILP, NDEL1, ING5, POLR3A, C5AR2, BUB3, LGALS8, RUMY2, ATXN3, IER5L, SPATC1L, MFF, ST7, CHM, ISLR2, POFUT1, PLAGL2, GFOD1,
UBXN6, TAX1BP3, FAM167B, CHCHD3, DAB2, SPRING1, RNFT2, RAD50, MXRA8, HHAT, STEEP1, AHCYL2, ACBD6, OPHN1, CAST, GK, STON2, RNF145, PPP1R12B, TNXB, PANK3, LGR6, TMED10, CARHSP1, DERA,
ADAR, BCAT2, SPDEF, TMEM273, GCSAML, SLC12A6, GPR146, RLN3, POU3F2, YTHDF1, MSH3, ZNF207, TGFB2, TBCEL-TECTA, TBCEL, MITD1, LARP4, PRXL2A, SCIN, DNAJB12, DMXL2, CLPS, ADGRG7, TSC1, GFI1B,
UBTD1, MMS19, IGF2BP3, CMTR2, WDR6, EPHX1, TEF, PIAS4, JCAD, NUTM1, NOP10, GPATCH3, NAP1L5, RCBTB1, FUBP3, UTP25, PDGFB, SLC6A8, NOSTRIN, TCIRG1, ORAI3, KAT6A, ADK, PDE12, IQUB,
COXFA4, CPEB4, ZNF688, MAPKAPK3, CISH, HSPB7, DDTL, RNF10, GUF1, TREML2, GID4, ATPAF2, VPS41, CACNA2D4, SCAMP4, P2RX6, ADAT3, BRD2, SGMS1, EIF3F, SEC14L4, DERL1, SYCN, CCDC43, SPAG17,
NADK, STK17B, ODC1, NDE1, MARF1, PCM1, MCCC1, LRRC37A3, TBC1D13, S100A2, TOP1MT, NT5C2, HOXC5, BCL6, OR4F3, OR4F29, OR4F16, MACROH2A1, TRDMT1, C9orf85, ABHD17B, PRPSAP2, HNRNPM, NCOR1, TNRC6B,
APOBEC3C, TBK1, SDF4, NRAS, B3GALT6, SLC22A23, DUSP21, TRIM37, STX3, UBR1, GUCY1A1, WASHC4, GPSM2, CTSD, MPV17, SS18L2, SEC22C, CHI3L2, AKR1A1, RAB29, DLG2, GIPC1, OR8G2P, SLC1A5, TOMM20
